# AML-193

Organism: Homo sapiens
Source: Enrichr library DepMap WG CRISPR Screens Broad CellLines 2019
Set type: genes whose CRISPR knockout reduces the fitness of a cancer cell line
Resource: https://depmap.org/

Genes (281):
ABCG1, ABT1, ACACA, ACD, ADAP1, ADSS2, ALDH18A1, AMER2, ANKRD11, ANP32E, AP1M1, ARHGAP11B, ARID2, ARID3A, ATF7IP, ATIC, ATP1B3, ATP5MC1, AZIN1, BCL2, BPTF, BRPF1, BTBD17, C8orf33, CAB39,
CAD, CAMLG, CAPN9, CBFB, CCND2, CCND3, CD2BP2, CDC25B, CDCA3, CDK12, CDK4, CDRT15P3, CEBPA, CELF2, CENPB, CEP250, CERS2, CHLSN, CHTOP, CIT, CITED2, CLK2, CMIP, CNTNAP3, COA5,
COL17A1, COX10, COXFA4, CPAMD8, CR1L, CS, CST2, CTBP2, CTC1, CYP4F11, DAZAP1, DCAF6, DHFR2, DIDO1, DLST, DNAAF5, DPF2, DPH2, DPY30, E2F3, EAPP, ECT2L, EIF4E2, ELOVL1, EMC2,
EPC1, EPC2, FABP5, FAM120A2P, FAM219A, FBXO7, FBXW11, FIS1, FOXA2, FOXL2, FPGS, FURIN, GABPB1, GART, GFI1, GFPT1, GGT1, GNPNAT1, GOLGA6B, GOLGA6L10, GOLGA6L6, GON4L, GPRIN2, GTF2I, GTSE1,
H2AC14, H2AC18, H2BC18, H2BC3, HCRTR1, HSPA8, HTT, ICMT, IFNLR1, IMPDH1, IPPK, IRF2BP2, IRS2, JTB, KDSR, KHDC4, KIFBP, KLHDC8A, KNTC1, KRTAP10-9, KRTAP5-9, LCE1E, LDB1, LEO1, LIN54,
LOXL2, LYZL4, MAP2K2, MARCHF5, MEAF6, MED13L, MED15, MED23, MED24, MED31, MEX3A, MICOS13, MIMS1, MINDY2, MKI67, MOK, MTA2, MTHFD1, MTR, MTRNR2L3, MYB, MZF1, NAMPT, NCOA4, NDUFS3,
NIPAL2, NIPBL, NLRP13, NPIPA5, NPIPB6, NRAS, OGDH, OGFOD1, OGFR, OR10C1, OR13F1, OR1E2, OR2A1, OR4N2, OR6C6, OR8A1, OSBP, OVOL2, PABIR1, PAICS, PARD6B, PARN, PCK1, PDS5A, PEX1,
PFAS, PGM3, PHETA2, PI4KB, PICALM, PLAGL2, PLEKHN1, POTEC, PPIAL4G, PRAMEF17, PREX1, PRODH, PRR22, PSG6, PSG8, PSME2, PTAR1, PTMA, PTP4A2, PTPRU, PTTG1, RAB10, RAB14, RAD1, RAD21L1,
RAF1, RARRES2, RBM12, RBM15, RBM33, RBM34, RBM4, REEP4, RILPL2, RPS10, RPUSD3, RRM2B, SACK1C, SCAF8, SCAND1, SGPL1, SGPP1, SH3GL1, SHOC2, SIRPA, SLAMF9, SLC16A5, SLC20A1, SLC35G3, SLC35G6,
SLC4A5, SLC5A3, SLC9A3, SLX9, SMAGP, SMARCA5, SMUG1, SP2, SPACA7, SPAG4, SPDYE1, SPTLC2, SPTSSA, ST20, STN1, STXBP1, SUN5, SYNCRIP, SYT15, TADA2B, TAF13, TFAP2C, TFAP4, TMEM69, TMEM97,
TOX4, TRIM28, TRIM49C, TRIP12, TSC1, TSC2, TSLIG1, TYMS, UBAP2L, UBE2J2, UFC1, UGT2B11, ULK3, UMPS, UQCR10, UROS, USP14, USP17L5, UTP6, VCPIP1, VPS52, VPS54, WBP1L, WDR48, YME1L1,
ZEB2, ZNF133, ZNF254, ZNF506, ZNF705A, ZNF728
